ethanolamine-phosphate phospho-lyase activity
Xenopus tropicalis, Gene Ontology annotations

Catalysis of the reaction: H2O + phosphoethanolamine = acetaldehyde + NH4 + phosphate.

Identifier: GO:0050459
Parent terms: is a carbon-oxygen lyase activity, acting on phosphates
Aspect: molecular function
Evidence codes: IBA biological aspect of ancestor; IEA electronic annotation

Genes annotated directly (1):
- etnppl (ethanolamine-phosphate phospho-lyase): enables, IEA; IBA
